# synapse maturation

Organism: Macaca mulatta
Source: Gene Ontology annotations
Aspect: biological process
Evidence codes: IBA biological aspect of ancestor; IEA electronic annotation

The process that organizes a synapse so that it attains its fully functional state. Synaptic maturation plays a critical role in the establishment of effective synaptic connections in early development.

Genes annotated directly (5):
- SEZ6L (seizure related 6 homolog like): involved in, IBA; IEA
- SYBU (syntabulin): involved in, IBA
- SEZ6L2 (seizure related 6 homolog like 2): involved in, IEA; IBA
- PALM (paralemmin): involved in, IEA; IBA
- SEZ6 (seizure related 6 homolog): involved in, IEA; IBA

Genes annotated directly: involved in, IEA (5):
BCAN, CX3CR1, IGSF21, LNX1, PFN1

Identifier: GO:0060074
Synonyms: synaptic maturation
Parent terms: is a developmental maturation; is a synapse organization; part of nervous system development
